Organism: Homo sapiens
Source: Blood transcription modules (Li and others, 2014)

Genes (11):
- AKAP11 (A-kinase anchoring protein 11)
- ARFGEF2 (ARF guanine nucleotide exchange factor 2)
- BAG4 (BAG cochaperone 4)
- BMPR2 (bone morphogenetic protein receptor type 2)
- CHUK (component of inhibitor of nuclear factor kappa B kinase complex)
- RAPGEF6 (Rap guanine nucleotide exchange factor 6)
- RB1 (RB transcriptional corepressor 1)
- RNF111 (ring finger protein 111)
- RPS6KB1 (ribosomal protein S6 kinase B1)
- SIRT1 (sirtuin 1)
- ZFAND6 (zinc finger AN1-type containing 6)

Module: TBA (M205)
